GO term: polarisome
Species: Saccharomyces cerevisiae S288C
Database: Gene Ontology annotations
Description: Protein complex that plays a role in determining cell polarity by directing the localized assembly of actin filaments at polarization sites; in Saccharomyces the polarisome includes Bni1p, Spa2p, Pea2p, and Bud6p.
Identifier: GO:0000133
Parent terms: is a protein-containing complex; part of cell cortex; part of site of polarized growth
Aspect: cellular component
Evidence codes: IDA direct assay; IEA electronic annotation; IPI physical interaction; NAS non-traceable author statement

Genes annotated directly (6):
- PEA2 (Pea2p): part of, NAS PMID:16166638; IDA PMID:9632790
- BNI1 (formin BNI1): part of, IDA PMID:16166638; NAS PMID:16166638; IDA PMID:9571251; IPI with SPA2 PMID:9571251
- SPA2 (Spa2p): part of, NAS PMID:16166638; IDA PMID:9632790
- MSB3 (Rab GTPase-activating protein MSB3): part of, IDA PMID:16166638; NAS PMID:16166638; IEA
- MSB4 (Rab GTPase-activating protein MSB4): part of, IDA PMID:16166638; NAS PMID:16166638; IEA
- BUD6 (formin-mediated actin nucleation enhancer): part of, NAS PMID:16166638; IDA PMID:9632790
